GO term: response to UV-C
Species: Dictyostelium discoideum
Database: Gene Ontology annotations
Description: Any process that results in a change in state or activity of a cell or an organism (in terms of movement, secretion, enzyme production, gene expression, etc.) as a result of a UV-C radiation stimulus. UV-C radiation (UV-C light) spans the wavelengths 100 to 280 nm.
Identifier: GO:0010225
Synonyms: response to germicidal ultraviolet light stimulus; response to germicidal ultraviolet radiation stimulus; response to shortwave ultraviolet light stimulus; response to shortwave ultraviolet radiation stimulus; response to UV-C light stimulus; response to UV-C radiation stimulus
Parent terms: is a response to UV
Aspect: biological process
Evidence codes: IDA direct assay

Genes annotated directly (10):
- adprt4 (BRCT domain-containing protein): acts upstream of or within, IDA PMID:25858552
- regA (cAMP phosphodiesterase): acts upstream of or within, IDA PMID:25858552
- yakA (DYRK family protein kinase): acts upstream of or within, IDA PMID:25858552
- ctnA (component of the counting factor complex): acts upstream of or within, IDA PMID:25858552
- adprt1A (NAD+ ADP-ribosyltransferase): acts upstream of or within, IDA PMID:25858552
- adprt1B (NAD+ ADP-ribosyltransferase): acts upstream of or within, IDA PMID:25858552
- acaA (adenylate cyclase): acts upstream of or within, IDA PMID:25858552
- carA-2 (G-protein-coupled receptor): acts upstream of or within, IDA PMID:25858552
- carA-1 (G-protein-coupled receptor): acts upstream of or within, IDA PMID:25858552
- csaA (cell adhesion molecule): acts upstream of or within, IDA PMID:25858552
